Disease: hemophagocytic lymphohistiocytosis
Species: Mus musculus
Database: Rat Genome Database disease ontology annotations
Description: A lymphatic system disease that is characterized by an expansion of the monocyte-macrophage population and intense hemophagocytosis. It can occur de novo, but more often occurs in the setting of another disorder, usually an infection or a malignancy. A clinical picture of fever, hepatosplenomegaly, lymphadenopathy and peripheral pancytopenia. The morphologic hallmark of this syndrome is the phagocytosis of hematopoietic elements by morphologically normal macrophages.
Identifier: DOID:0050120
Synonyms: haemophagocytic syndrome; hemophagocytic lymphohistiocytoses; hemophagocytic syndrome; hemophagocytic syndromes; HPLH; HPS
Parent terms: is a non-Langerhans-cell histiocytosis
Child terms with annotated genes: Griscelli syndrome (3); Familial Hemophagocytic Lymphohistiocytoses (9)
Evidence codes: IAGP association of genotype and phenotype; IMP mutant phenotype; ISO sequence orthology

Genes annotated directly (7):
- Ido1 (indoleamine 2,3-dioxygenase 1): IMP PMID:26914138
- Elp1 (elongator complex protein 1): IAGP from MouseDO
- Rab27a (RAB27A, member RAS oncogene family): IAGP from MouseDO
- Havcr2 (hepatitis A virus cellular receptor 2): ISO from CTD PMID:30374066
- Il18 (interleukin 18): ISO PMID:20472718
- Cd163 (CD163 antigen): ISO PMID:15613100
- Prf1 (perforin 1 (pore forming protein)): IMP PMID:20049711; ISO from ClinVar PMID:25741868

Further genes annotated to more specific terms (10):
- Ranbp2 (RAN binding protein 2)
- Cdc42 (cell division cycle 42)
- Myo5a (myosin VA)
- Rc3h1 (RING CCCH (C3H) domains 1)
- Mlph (melanophilin)
- Il33 (interleukin 33)
- Stx11 (syntaxin 11)
- Stxbp2 (syntaxin binding protein 2)
- Il1rl1 (interleukin 1 receptor-like 1)
- Unc13d (unc-13 homolog D)
